Organism: Homo sapiens
Source: SMPDB, Enrichment Map gene sets

Genes (6):
- ADCY2 (adenylate cyclase 2)
- GNAS (GNAS complex locus)
- GNB1 (G protein subunit beta 1)
- GNGT1 (G protein subunit gamma transducin 1)
- PRKACB (protein kinase cAMP-activated catalytic subunit beta)
- PTGDR (prostaglandin D2 receptor)

Pathway: Intracellular Signalling Through PGD2 receptor and Prostaglandin D2
Identifier: SMP0000343
